Compounds and their targets, Probes & Drugs
Organism: Homo sapiens

Sinigrin: TAS2R38 (agonist); TAS2R16 (agonist)
Goitrin: TAS2R38 (agonist; biochemical pActivity 4.19)
Theaflavin-3-gallate: TAS2R39 (agonist; biochemical pActivity 6.17)
STEVIOSIDE: TAS2R4 (agonist)
ABSCISIC ACID: TAS2R4 (antagonist; biochemical pActivity 4.46); TSHR (biochemical pActivity 7.5); LANCL2 (binding agent; biochemical pActivity 7.96)
Alloin: TAS2R43 (agonist; biochemical pActivity 5.92); EPHX2 (biochemical pActivity 4.34)
CYCLAMIC ACID: TAS2R43 (antagonist); TAS2R31 (antagonist)
CITRONELLAL: TAS2R43 (antagonist; biochemical pActivity 4.08)
PD198776: TAS2R43 (antagonist; biochemical pActivity 4.13)
GIV3727: TAS2R43 (antagonist; biochemical pActivity 4.95); TAS2R40 (antagonist; biochemical pActivity 5.2); TAS2R31 (antagonist; biochemical pActivity 5.46)
bengalensol: TAS2R46 (agonist; biochemical pActivity 4.92); TAS2R43 (agonist; biochemical pActivity 5.41)
ABSINTHIN: TAS2R46 (agonist; biochemical pActivity 5.0); TAS2R30 (agonist; biochemical pActivity 6.4)
oligoporin D: TAS2R46 (agonist; biochemical pActivity 5.82)
Lactucopicrin: TAS2R46 (agonist; biochemical pActivity 6.46); TAS2R43 (agonist; biochemical pActivity 6.34)
PD198672: TAS2R46 (antagonist; biochemical pActivity 5.33)
Procyanidin C2: TAS2R5 (agonist; biochemical pActivity 4.45)
Oenin: TAS2R7 (agonist; biochemical pActivity 4.9)
grandinin: TAS2R7 (agonist; biochemical pActivity 5.61)
OLEUROPEIN: TAS2R8 (agonist; biochemical pActivity 4.24)
S7958: TAS2R8 (antagonist; biochemical pActivity 7.22; cellular pActivity 7.22)
yzm18: TASP1 (inhibitor; biochemical pActivity 4.53)
Ro 24-7429: TAT (antagonist; drug target)
Ro5-3335: TAT (biochemical pActivity 5.4; cellular pActivity 5.4); KMT2A (biochemical pActivity 4.4); MEN1 (biochemical pActivity 4.4)
WAY-653300: TAT (cellular pActivity 4.58)
WAY-654549: TAT (cellular pActivity 4.89)
WAY-648852: TB10.61.2550 (biochemical pActivity 5.0)
WAY-650686: TB10.61.2550 (biochemical pActivity 5.25)
WAY-652654: TB10.61.2550 (biochemical pActivity 5.58)
ZELENIRSTAT: TB10.61.2550 (biochemical pActivity 9.0); NMT1 (inhibitor; biochemical pActivity 9.0); NMT2 (inhibitor)
ML205 Analog: TB10.70.5800 (biochemical pActivity 5.34)
ML205 Analog: TB10.70.5800 (biochemical pActivity 5.54)
ML205 Analog: TB10.70.5800 (biochemical pActivity 5.55)
ML205 Analog: TB10.70.5800 (biochemical pActivity 5.67)
ML205 Analog: TB10.70.5800 (biochemical pActivity 5.87)
ML205: TB10.70.5800 (biochemical pActivity 6.01)
STING agonist-4: TBK1 (biochemical pActivity 4.27); STING1 (agonist; biochemical pActivity 8.8; cellular pActivity 5.51)
TBK1/IKKε-IN-5: TBK1 (biochemical pActivity 5.7); IKBKE (biochemical pActivity 6.72); JAK2 (biochemical pActivity 6.1)
RO0317302-000: TBK1 (biochemical pActivity 5.78); PRKCG (biochemical pActivity 5.96); PRKCB (biochemical pActivity 5.96)
TKI258: TBK1 (biochemical pActivity 7.22)
TBK1-IN-1: TBK1 (biochemical pActivity 7.65; cellular pActivity 6.44)
